Organism: Homo sapiens
Source: Harmonizome dataset Pathway Commons Protein-Protein Interactions
Set type: interacting protein
Association: protein-protein associations from low-throughput or high-throughput protein-protein interaction data
Measurement: association by data aggregation

Genes (14):
HNRNPA1, VHL, GPATCH2L, ZNF451, UBC, SERBP1, H4C6, OFCC1, SYNCRIP, PPARA, COIL, DCAF8, TAF15, PRMT1

Gene set: PRMT8
protein arginine methyltransferase 8. Arginine methylation is a widespread posttranslational modification mediated by arginine methyltransferases, such as PRMT8. Arginine methylation is involved in a number of cellular processes, including DNA repair, RNA transcription, signal transduction, protein compartmentalization, and possibly protein translation (Lee et al., 2005 [PubMed 16051612]).[supplied by OMIM, Mar 2008] (NCBI Entrez Gene Database, 56341)
Link: http://www.ncbi.nlm.nih.gov/gene/56341
